# contractile vacuole-plasma membrane tether activity

Organism: Dictyostelium discoideum
Source: Gene Ontology annotations
Aspect: molecular function
Evidence codes: IMP mutant phenotype

The binding activity of a molecule that brings together the contractile vacuolar membrane and the plasma membrane, either via membrane lipid binding or by interacting with a membrane protein, to establish or maintain the localization of the contractile vacuole at a specific plasma membrane discharge site.

Genes annotated directly (2):
- p2xA (P2X receptor): enables, IMP PMID:24335649
- rab8A (Rab GTPase): enables, IMP PMID:22323285

Identifier: GO:7770067
Synonyms: contractile vacuole-plasma membrane tethering activity; plasma membrane-contractile vacuole tether activity
Parent terms: is a membrane-membrane adaptor activity
